# M14.42 T cells

Organism: Homo sapiens
Source: BloodGen3 blood transcription modules
Method: co-expression across 16 blood transcriptome conditions

Genes (19):
- ABLIM1 (actin binding LIM protein 1)
- CCR7 (C-C motif chemokine receptor 7)
- CD7 (CD7 molecule)
- CDC25B (cell division cycle 25B)
- CLSTN1 (calsyntenin 1)
- ESYT1 (extended synaptotagmin 1)
- FBL (fibrillarin rRNA 2'-O-methyltransferase)
- GRAP (GRB2 related adaptor protein)
- ITGB7 (integrin subunit beta 7)
- LEF1 (lymphoid enhancer binding factor 1)
- LIME1 (Lck interacting transmembrane adaptor 1)
- MAP4K1 (mitogen-activated protein kinase kinase kinase kinase 1)
- MXD4 (MAX dimerization protein 4)
- PTPRCAP (protein tyrosine phosphatase receptor type C associated protein)
- RFTN1 (raftlin, lipid raft linker 1)
- RPS23 (ribosomal protein S23)
- RUNX3 (RUNX family transcription factor 3)
- SLAMF6 (SLAM family member 6)
- VEGFB (vascular endothelial growth factor B)

Module aggregate: A1
